negative regulation of synaptic transmission, glutamatergic
Danio rerio, Gene Ontology annotations

Any process that stops, prevents, or reduces the frequency, rate or extent of glutamatergic synaptic transmission, the process of communication from a neuron to another neuron across a synapse using the neurotransmitter glutamate.

Identifier: GO:0051967
Synonyms: down regulation of synaptic transmission, glutamatergic; down-regulation of synaptic transmission, glutamatergic; downregulation of synaptic transmission, glutamatergic
Parent terms: is a negative regulation of synaptic transmission; is a regulation of synaptic transmission, glutamatergic
Regulates: negatively regulates synaptic transmission, glutamatergic
Aspect: biological process
Evidence codes: IBA biological aspect of ancestor

Genes annotated directly (2):
- drd4a (dopamine receptor D4a): involved in, IBA
- drd3 (dopamine receptor D3): involved in, IBA
